Gene list: MSaa(WBbt:0006699)
Species: Caenorhabditis elegans
Database: WormEnrichr library Anatomic Associations WormBase 2018
Set type: genes associated with an anatomical structure

Genes (24):
- gsr-1 (Glutathione reductase, mitochondrial)
- sdz-31 (SKN-1 Dependent Zygotic transcript)
- hlh-25 (Helix-loop-helix protein 25)
- scc-1 (Sister chromatid cohesion protein 1)
- sdz-1 (Skn-1 dependent zygotic transcript 1 protein)
- sdz-33 (F-box associated domain-containing protein sdz-33)
- unc-40 (Netrin receptor unc-40)
- mrg-1 (Mortality factor related protein 1)
- ceh-51 (Homeobox protein ceh-51)
- med-1 (GATA-type domain-containing protein)
- inx-3 (Innexin-3)
- hlh-27 (BHLH domain-containing protein)
- sdz-38 (C2H2-type domain-containing protein)
- nit-1 (CN hydrolase domain-containing protein)
- plp-1 (Transcriptional activator plp-1)
- hlh-1 (Myoblast determination protein 1 homolog)
- sdz-4 (F-box domain-containing protein)
- tbx-35 (T-box transcription factor tbx-35)
- elt-6 (Transcription factor elt-6)
- sdz-36 (SKN-1 Dependent Zygotic transcript)
- sun-1 (Sun domain-containing protein 1)
- egl-18 (Putative transcription factor egl-18)
- nhr-2 (Nuclear hormone receptor family member nhr-2)
- mes-3 (Polycomb protein mes-3)
